Organism: Drosophila melanogaster
Source: Gene Ontology annotations
Aspect: biological process
Evidence codes: IMP mutant phenotype

Genes annotated directly (1):
- tank (tank): involved in, IMP PMID:23658154

GO term: positive regulation of response to ethanol
Any process that activates or increases the frequency, rate or extent of response to ethanol.
Identifier: GO:1901418
Synonyms: up regulation of response to ethanol; up-regulation of response to ethanol; upregulation of response to ethanol
Parent terms: is a regulation of response to ethanol; is a positive regulation of response to alcohol
Regulates: positively regulates response to ethanol
